Organism: Rattus norvegicus
Source: miEAA, GO Annotations indirect mature

microRNAs (5):
rno-miR-124-3p, rno-miR-146a-5p, rno-miR-21-5p, rno-miR-29a-3p, rno-miR-29b-3p

microRNA set: collagen binding (GO:0005518)
